Gene group: Kcmf1 ubiquitin ligases (E3-KCMF1)
Species: Drosophila melanogaster
Database: FlyBase gene groups
Identifier: FBgg0001223
Parent terms: subgroup of E3 ubiquitin ligases (E3)

Members (6):
- CG15286 (uncharacterized protein)
- CG31642 (uncharacterized protein)
- CG31835 (uncharacterized protein)
- CG3526 (uncharacterized protein)
- CG42585 (uncharacterized protein)
- Kcmf1 (Potassium channel modulatory factor 1)
